negative regulation of gene expression, epigenetic
Macaca mulatta, Gene Ontology annotations

An epigenetic process that silences gene expression at specific genomic regions through chromatin remodeling either by modifying higher order chromatin fiber structure, nucleosomal histones, or the cytosine DNA methylation.

Identifier: GO:0045814
Synonyms: down regulation of gene expression, epigenetic; down-regulation of gene expression, epigenetic; downregulation of gene expression, epigenetic
Parent terms: is a negative regulation of gene expression; is a epigenetic regulation of gene expression
Child terms with annotated genes: heterochromatin formation (119); negative regulation of gene expression via chromosomal CpG island methylation (9)
Aspect: biological process
Evidence codes: IBA biological aspect of ancestor; IEA electronic annotation

Genes annotated directly (7):
- MTF2 (metal response element binding transcription factor 2): involved in, IBA
- PHF1 (PHD finger protein 1): involved in, IBA
- PHF19 (PHD finger protein 19): involved in, IBA; IEA
- PPHLN1 (periphilin 1): involved in, IBA; IEA
- PPM1D (protein phosphatase, Mg2+/Mn2+ dependent 1D): involved in, IEA; IBA
- SMYD5 (SMYD family member 5): involved in, IBA; IEA
- TASOR (transcription activation suppressor): involved in, IEA; IBA

Genes annotated directly: involved in, IEA (24):
SIRT6, LHX2, MTA1, TASOR2, DOT1L, SDR16C5, TFAP2C, SAMD7, HDAC6, EZH2, SIRT7, PCID2, HDAC9, COMMD3, MACROH2A1, DNMT3L, TRIM37, CREBZF, MPHOSPH8, MACROH2A2, RIF1, SUV39H1, HEMK2, IFI16

Further genes annotated to more specific terms (110):
- A0A5F8AB41
- A0A5F8ART4
- ARB2A (ARB2 cotranscriptional regulator A)
- ATF7IP (activating transcription factor 7 interacting protein)
- ATRX (ATRX chromatin remodeler)
- BAHD1 (bromo adjacent homology domain containing 1)
- BAP1 (BRCA1 associated deubiquitinase 1)
- BAZ2A (bromodomain adjacent to zinc finger domain 2A)
- BAZ2B (bromodomain adjacent to zinc finger domain 2B)
- BEND3 (BEN domain containing 3)
- C19H19orf84 (chromosome 19 C19orf84 homolog)
- CBX1 (chromobox 1)
- CBX3 (chromobox 3)
- CBX5 (chromobox 5)
- CDYL (chromodomain Y like)
- CENPV (centromere protein V)
- DNMT1 (DNA methyltransferase 1)
- DNMT3A (DNA methyltransferase 3 alpha)
- EED (embryonic ectoderm development)
- EHMT2 (euchromatic histone lysine methyltransferase 2)
- EZH1 (enhancer of zeste 1 polycomb repressive complex 2 subunit)
- F6PS34
- F7C6W4
- FKBP6 (FKBP prolyl isomerase family member 6 (inactive))
- G2E3 (G2/M-phase specific E3 ubiquitin protein ligase)
- H1-0 (H1.0 linker histone)
- H1-2 (H1.2 linker histone, cluster member)
- H2AB3 (H2A.B variant histone 3)
- H2AC1 (H2A clustered histone 1)
- H2AC12 (H2A clustered histone 12)
- H2AC13 (H2A clustered histone 13)
- H2AC14 (H2A clustered histone 14)
- H2AC16 (H2A clustered histone 16)
- H2AC20 (H2A clustered histone 20)
- H2AC21 (H2A clustered histone 21)
- H2AC6 (H2A clustered histone 6)
- H2AC8 (H2A clustered histone 8)
- H2AJ (H2A.J histone)
- H2AX (H2A.X variant histone)
- H2AZ2 (H2A.Z variant histone 2)
- HAT1 (histone acetyltransferase 1)
- HDAC1 (histone deacetylase 1)
- HDAC2 (histone deacetylase 2)
- HDAC3 (histone deacetylase 3)
- HELLS (helicase, lymphoid specific)
- HMGA2 (high mobility group AT-hook 2)
- HNRNPK (heterogeneous nuclear ribonucleoprotein K)
- HNRNPU (heterogeneous nuclear ribonucleoprotein U)
- JARID2 (jumonji and AT-rich interaction domain containing 2)
- KAT8 (lysine acetyltransferase 8)
- KMT2D (lysine methyltransferase 2D)
- KMT5A (lysine methyltransferase 5A)
- LBR (lamin B receptor)
- LMNA (lamin A/C)
- LMNB1 (lamin B1)
- LMNB2 (lamin B2)
- LOC695847 (chromobox protein homolog 3-like)
- LOC705273 (methyl-CpG-binding domain protein 3-like 5)
- LRIF1 (ligand dependent nuclear receptor interacting factor 1)
- MAEL (maelstrom spermatogenic transposon silencer)
- MBD1 (methyl-CpG binding domain protein 1)
- MBD2 (methyl-CpG binding domain protein 2)
- MBD3 (methyl-CpG binding domain protein 3)
- MBD3L1 (methyl-CpG binding domain protein 3 like 1)
- MECP2 (methyl-CpG binding protein 2)
- METTL3 (methyltransferase 3, N6-adenosine-methyltransferase complex catalytic subunit)
- MORC2 (MORC family CW-type zinc finger 2)
- NRDE2 (NRDE-2, necessary for RNA interference, domain containing)
- PCGF3 (polycomb group ring finger 3)
- PCGF5 (polycomb group ring finger 5)
- PIWIL1 (piwi like RNA-mediated gene silencing 1)
- PIWIL2 (piwi like RNA-mediated gene silencing 2)
- RB1 (RB transcriptional corepressor 1)
- RBM15 (RNA binding motif protein 15)
- RBM15B (RNA binding motif protein 15B)
- RLIM (ring finger protein, LIM domain interacting)
- RRP8 (ribosomal RNA processing 8)
- RSF1 (remodeling and spacing factor 1)
- SETDB1 (SET domain bifurcated histone lysine methyltransferase 1)
- SIN3A (SIN3 transcription regulator family member A)
- SIRT1 (sirtuin 1)
- SIRT2 (sirtuin 2)
- SMARCA1 (SWI/SNF related, matrix associated, actin dependent regulator of chromatin, subfamily a, member 1)
- SMARCA2 (SWI/SNF related, matrix associated, actin dependent regulator of chromatin, subfamily a, member 2)
- SMARCA4 (SWI/SNF related, matrix associated, actin dependent regulator of chromatin, subfamily a, member 4)
- SMARCA5 (SWI/SNF related, matrix associated, actin dependent regulator of chromatin, subfamily a, member 5)
- SMARCAD1 (SWI/SNF-related, matrix-associated actin-dependent regulator of chromatin, subfamily a, containing DEAD/H box 1)
- SMCHD1 (structural maintenance of chromosomes flexible hinge domain containing 1)
- SPEN (spen family transcriptional repressor)
- SPOCD1 (SPOC domain containing 1)
- SPTY2D1 (SPT2 chromatin protein domain containing 1)
- SUV39H2 (SUV39H2 histone lysine methyltransferase)
- SUZ12 (SUZ12 polycomb repressive complex 2 subunit)
- TDRD1 (tudor domain containing 1)
- TDRD3 (tudor domain containing 3)
- TDRD5 (tudor domain containing 5)
- TDRD9 (tudor domain containing 9)
- TNP1 (transition protein 1)
- TNRC18 (trinucleotide repeat containing 18)
- TRIM28 (tripartite motif containing 28)
- UBR2 (ubiquitin protein ligase E3 component n-recognin 2)
- UBR5 (ubiquitin protein ligase E3 component n-recognin 5)
- UHRF1 (ubiquitin like with PHD and ring finger domains 1)
- UHRF2 (ubiquitin like with PHD and ring finger domains 2)
- USP7 (ubiquitin specific peptidase 7)
- YTHDC1 (YTH N6-methyladenosine RNA binding protein C1)
- ZNF304 (zinc finger protein 304)
- ZNF445 (zinc finger protein 445)
- ZNF512 (zinc finger protein 512)
- ZNFX1 (zinc finger NFX1-type containing 1)
